Gene set: 15155529-tableS2b
Species: Homo sapiens
Database: Harmonizome dataset GeneSigDB Published Gene Signatures
Study: PMID:15155529
Link: http://genesigdb.org/genesigdb/signaturedetail.jsp?signatureId=15155529-tableS2b
Set type: PubMedID
Association: gene-PubMedID associations by PubMedID of publication reporting gene signature
Measurement: association by data aggregation

Genes (11):
KITLG, SPP1, KLF5, FOXM1, GFER, RIPK3, DLX1, ITGB7, ATF7IP, KCNK2, TFAP2A
